GO term: uroporphyrinogen III biosynthetic process
Species: Xenopus tropicalis
Database: Gene Ontology annotations
Description: The chemical reactions and pathways resulting in the formation of uroporphyrinogen III.
Identifier: GO:0006780
Synonyms: uroporphyrinogen III anabolism; uroporphyrinogen III biosynthesis; uroporphyrinogen III formation; uroporphyrinogen III synthesis
Parent terms: is a porphyrin-containing compound biosynthetic process; is a carboxylic acid biosynthetic process; is a uroporphyrinogen III metabolic process
Aspect: biological process
Evidence codes: IBA biological aspect of ancestor; IEA electronic annotation

Genes annotated directly (1):
- uros (uroporphyrinogen III synthase): acts upstream of or within, IEA | involved in, IBA
